Organism: Xenopus laevis
Source: Alliance of Genome Resources disease annotations
Evidence codes: IEA electronic annotation

Associated genes (1):
- mpzl2.L (myelin protein zero-like 2 L homeolog): implicated via orthology, IEA based on MPZL2 (Hsa)

Disease: autosomal recessive nonsyndromic deafness 111
An autosomal recessive nonsyndromic deafness characterized by early-onset, moderate to severe sensorineural hearing loss with no vestibular involvement that has material basis in homozygous or compound heterozygous mutation in the MPZL2 gene on chromosome 11q23.33.
Identifier: DOID:0111640
Synonyms: autosomal recessive deafness 111; DFNB111; HEARING LOSS, AUTOSOMAL RECESSIVE 111; MPZL2-related condition
Parent terms: is a autosomal recessive nonsyndromic deafness
